Organism: Rattus norvegicus
Source: miEAA, GO Annotations indirect mature

microRNAs (3):
rno-miR-351-3p, rno-miR-146a-5p, rno-miR-27a-3p

microRNA set: ubiquitin conjugating enzyme binding (GO:0031624)
